Organism: Homo sapiens
Source: Harmonizome dataset GO Biological Process Annotations 2025
Set type: biological process
Association: gene-biological process associations from curated gene annotations
Measurement: association by literature curation

Genes (15):
- SMURF2 (SMAD specific E3 ubiquitin protein ligase 2)
- YTHDF3 (YTH N6-methyladenosine RNA binding protein F3)
- C1QBP (complement C1q binding protein)
- ACVR1C (activin A receptor type 1C)
- FBN2 (fibrillin 2)
- VEGFA (vascular endothelial growth factor A)
- TIMP1 (TIMP metallopeptidase inhibitor 1)
- GJA1 (gap junction protein alpha 1)
- AGO2 (argonaute RISC catalytic component 2)
- NODAL (nodal growth differentiation factor)
- APELA (apelin receptor early endogenous ligand)
- CALR (calreticulin)
- ACVR1B (activin A receptor type 1B)
- ARHGDIB (Rho GDP dissociation inhibitor beta)
- SYDE1 (synapse defective Rho GTPase activating protein 1)

Gene list: regulation of trophoblast cell migration
Any process that modulates the frequency, rate or extent of trophoblast cell migration. (Gene Ontology, GO_1901163)
Link: http://amigo.geneontology.org/amigo/term/GO:1901163
